Phenotype: abnormal polar body morphology
Species: Mus musculus
Database: Mouse Genome Informatics, Mammalian Phenotype annotations of single-gene genotypes
Description: any structural anomaly of one of the small cells that are produced during the development of an oocyte and ultimately degenerate; a polar body contains one of the nuclei derived from the first or second meiotic division but little or no cytoplasm
Identifier: MP:0012736
Parent terms: is a abnormal female germ cell morphology
Child terms with annotated genes: abnormal primary polar body morphology (4); abnormal secondary polar body morphology (1)

Genes whose perturbation gives this phenotype (2):
- Ccnb3 (cyclin B3): Ccnb3<em1Sky>/Ccnb3<em1Sky> PMID:30723090
- Mos (Mos proto-oncogene, serine/threonine kinase): Mos<tm1Ev>/Mos<tm1Ev> PMID:8015609

Further genes annotated to more specific terms (4):
Cttn Fmn2 Ptgs2 Nos3
